# clathrin adaptor complex

Organism: Homo sapiens
Source: Harmonizome dataset GO Cellular Component Annotations 2015
Set type: cellular component

A membrane coat adaptor complex that links clathrin to a membrane. (Gene Ontology, GO_0030131)

Genes (30):
- AP1G1 (adaptor related protein complex 1 subunit gamma 1)
- EGFR (epidermal growth factor receptor)
- LRRN3 (leucine rich repeat neuronal 3)
- GGA3 (golgi associated, gamma adaptin ear containing, ARF binding protein 3)
- AP3M1 (adaptor related protein complex 3 subunit mu 1)
- LDLRAP1 (low density lipoprotein receptor adaptor protein 1)
- AFTPH (aftiphilin)
- AP5M1 (adaptor related protein complex 5 subunit mu 1)
- SYNRG (synergin gamma)
- AP1G2 (adaptor related protein complex 1 subunit gamma 2)
- AP2B1 (adaptor related protein complex 2 subunit beta 1)
- AP2S1 (adaptor related protein complex 2 subunit sigma 1)
- GGA1 (golgi associated, gamma adaptin ear containing, ARF binding protein 1)
- AP2M1 (adaptor related protein complex 2 subunit mu 1)
- AP1S1 (adaptor related protein complex 1 subunit sigma 1)
- AP4M1 (adaptor related protein complex 4 subunit mu 1)
- AP1B1 (adaptor related protein complex 1 subunit beta 1)
- SGIP1 (SH3GL interacting endocytic adaptor 1)
- AP4B1 (adaptor related protein complex 4 subunit beta 1)
- AP2A2 (adaptor related protein complex 2 subunit alpha 2)
- GGA2 (golgi associated, gamma adaptin ear containing, ARF binding protein 2)
- STON2 (stonin 2)
- PICALM (phosphatidylinositol binding clathrin assembly protein)
- AP3M2 (adaptor related protein complex 3 subunit mu 2)
- ARCN1 (archain 1 coat protein complex I subunit delta)
- AP1M2 (adaptor related protein complex 1 subunit mu 2)
- TBC1D5 (TBC1 domain family member 5)
- EPS15 (epidermal growth factor receptor pathway substrate 15)
- AP2A1 (adaptor related protein complex 2 subunit alpha 1)
- AP1M1 (adaptor related protein complex 1 subunit mu 1)

Link: http://amigo.geneontology.org/amigo/term/GO:0030131
